Gene set: MYC-18940864-HL60-human
Species: Homo sapiens
Database: Harmonizome dataset ChEA Transcription Factor Binding Site Profiles
Study: PMID:18940864
Set type: transcription factor binding site profile
Association: gene-transcription factor binding site profile associations from low-throughput or high-throughput transcription factor functional studies
Measurement: association by data aggregation

Genes (709):
DNAJB1, ZNF587, ZBTB12, LYN, KMT2E, ZMYM1, PPP1R1B, FASTKD2, LINC03124, NAT14, TLE1, ABCF1, ZNF559, ARVP6125, NASP, DIRAS3, DIRC1, MBD3L2, ALG9, ZNF518A, AQP11, WT1, ALDH7A1, CHMP6, CERK,
TRIM52, CTIF, SLC17A6, UQCRFS1, SLC5A7, ZNF493, G3BP2, CLEC2D, TRAPPC6A, ERCC1, RAB13, HOXD1, ABRA, CHID1, ATAD5, NKX6-1, TYW3, STC2, DIS3, CPVL, TMCO1, AGTRAP, TRAF7, ZNF680, HELT,
ASTN2, QRSL1, ZNF256, RSPH3, GRAP, ERN1, DCAF13, TRMT10A, BMP8B, CBX5, NAXE, CCDC85B, OTUD7A, HNRNPA1, CTSA, GDAP2, CPLX4, USP48, SPART, ESD, SH2D6, KLC4, ATAD1, PHAX, PCGF2,
NPM3, CPS1, UBE2D2, RPL28, ST8SIA3, NIPA2, SERBP1, MFHAS1, FGF8, STX11, TRIM73, KBTBD7, GCAT, ZNF396, KLHL18, EBAG9, WDR11, SULT1C3, AFF3, PFDN5, LCORL, DDX23, RLN1, ROPN1L, PLCB4,
LOC650293, ZSCAN25, RARB, NOL6, OXCT2, TMEM33, KCTD9, NKIRAS1, MAP2K2, SLC25A15, NBPF8, MTFR2, ZNF107, ANKRD20A3P, FBXL12, SIN3A, BAIAP2, BLOC1S3, LOC81691, RPS5, POLR1B, VASP, MRPL48, ZNF230, ABCB5,
SLC25A32, SYNDIG1, ZNF222, SETD9, FCN3, SERPINB6, H3C14, AMDHD1, KLRB1, DAP, ZNF234, ETV1, POP4, FBXW7, AQP3, ZIC2, MPHOSPH10, TRIM72, TSEN2, C12orf42, PHLPP1, CALM1, SP8, H4C15, UQCRQ,
MRTO4, CALHM4, GJA1, ELOVL5, DHRS9, STAB2, DHX37, CHST9, TENT5A, FAM74A1, SMARCA2, ZNF681, UHMK1, ZNF425, RAI14, DHX30, ZMYM6, OBI1, FGF21, RND1, RPL38, ZNF345, MOCOS, SPATA8, FAM90A1,
MEF2C, ELF1, MYG1, BTBD3, EED, ZIC5, NCAPG, FIBP, PCDHGB3, HMX2, SLC16A6, MKRN2, CCDC38, H2BC13, MID1IP1, MBP, FUT9, TMSB10, TMEM50A, DRAXIN, DOCK2, TMEM161B, PDZK1, SOX14, TP53TG3,
KHDRBS1, CD101, RLN2, MTDH, AP4M1, HPS4, SPC24, AMZ2, CIB2, SRPK2, PTPDC1, SOHLH2, DHX16, H2AC13, FOXK2, DDX11, ZNF471, TRH, H3C15, SLC25A4, NECTIN2, TRIM26, FOXQ1, WLS, YBX3,
MRTFB, TCERG1, PROP1, IGSF22, CCT5, MYC, HJV, MCM7, GINS2, TMEM190, PGD, MAGI3, BANK1, SMN2, GMNN, FXN, PNPLA7, CCDC8, EHMT2, OAS1, NKX2-5, EFR3A, LINC02912, HTR2A, FASTKD4,
CDC14A, CHRNA7, NLRP10, HTT, FAM180A, HFM1, NBPF1, B3GALT2, PKIB, POU4F1, KLHL1, MTX2, CYP7B1, CDCA2, USO1, ZNF418, BZW2, MEIS1, TXNIP, CNN1, POLR3A, CDC7, DDX21, BCL7C, ZNF548,
UBE2F, IWS1, CSTF3, SUPT5H, RAI1, COL5A3, TBC1D2B, LOC441242, ZNF705A, ACKR3, YWHAZ, EVX1, ZNF224, HSBP1, EXT2, H4C14, HLCS, CD300E, ZNF184, PLA2G1B, HIKESHI, RPL21, ZNF35, FHOD3, CYGB,
IBTK, POLR2D, JAG2, CFAP68, NKX2-1, EMC1, LOC440570, ZNF714, IL5, ZNF226, BUB3, FOXF2, ZNF708, HOXB2, LAMP5, SINHCAF, RAB34, CLASP1, CCDC27, RWDD1, GCLC, ROBO1, TSPAN7, GSE1, PCDH10,
RPS15A, SLC5A1, CBX4, GUSBP4, TMEM268, CLNS1A, RPS27L, RAMP3, SPRYD4, POP5, LRRC37A, PANK1, CDRT15, RAB8B, H2BC4, DNTTIP2, MIER3, HOXA13, TTLL7, OGG1, PCDHGB1, PCYOX1L, NBPF11, GFOD3P, TBX2,
RASL11A, SERPINB9, XRCC6, TUT1, MTA2, BNC2, IQGAP3, TBC1D22A, SOX9, PERP, RPS24, RPS27, NKX2-8, AKR1A1, CNTLN, PRG2, ZC3H15, MANEA, ATP1A1, ANKMY2, KIF23, SIRT4, PRDM1, GNG2, PIBF1,
ZBTB20, PDHX, FBXO33, LINC02875, SPOCD1, ATXN2L, CHCHD5, BYSL, RNF19A, MTHFSD, ABT1, LINC01561, ZNF552, ZNF322, RDH8, IARS1, PRPF8, EOMES, CDC73, BCAT2, AP2A2, GCLM, MTPN, ROBO4, INTU,
CENPS, NRROS, OAS3, ZNF616, RIPPLY3, TRIM15, RHD, YWHAH, KCMF1, DCTD, SNRPB, MDH1B, STING1, RAX, KDM4C, GBE1, CACYBP, SLC4A7, TMEM68, ETAA1, GAP43, KIF20B, NOCT, ASPNAT, SF3B5,
DDX50, PSMB3, COL9A1, CLDN23, NAT8B, TMEM14C, LMNB1, NRM, CD58, BRI3BP, KBTBD6, TMEM106A, SCFD2, PTEN, CD160, DNAJC19, DGKB, PLEKHF2, MTERF1, REXO4, ZNF430, KIF9, GDF9, MBD2, C19orf53,
ONECUT2, PEMT, MRPL41, DUS3L, ADGRB2, IL12RB2, TBC1D32, RPL23A, FOXE3, ZNF786, RAB37, GNL1, RPS16, UCK2, LANCL1, VIPAS39, PCDH9, GPR151, NUDT14, IRF1, MIA2, ERI2, BNIP1, NRDE2, CLDN18,
LAPTM4B, FABP2, ACVR2B, NBPF10, ASB7, OCIAD2, ALX4, KCTD18, LDLR, EIF3F, RPL34, POLI, CHRM3, DMAC1, INTS7, EXOG, IPO8, ZNF429, FIP1L1, METTL1, FOXC2, ATP6V1G1, RTN2, AKAP13, ZNF584,
ROBO3, RTRAF, DCAF4L1, PENK, CST7, H2AC6, RTN4IP1, THOC3, TAGAP, BCLAF1, ATOSB, SCN7A, RPLP1, GOSR1, FMN2, MIP, GPATCH8, TNPO2, GATB, MDN1, ZNF197, CDH2, VLDLR, CHN2, CD44,
OXR1, SLC1A5, ACP1, ZNF665, ZNF236, ZNF699, SCLY, WT1-AS, PLAG1, LHX8, ZNF655, OXSM, KCNQ3, OR4D11, SGO2, MCEE, POLR1G, ZNF343, ZNF790, GET1, CROCC, CAPG, GULP1, ZBTB7A, NUP155,
PPP3CA, FOXD2, GAS1, TOP2B, CKMT1B, S100B, PTP4A2, JAK2, CAPRIN2, FLCN, MRPS14, SMAD7, DROSHA, KIF5B, SLC11A1, CCZ1B, GLS2, NGLY1, PLTP, ASPHD2, PAQR4, TECR, BARX1, SPDL1, HMGN1,
PROK2, ZCCHC2, DESI1, CFAP418, ERCC4, CRLF3, CASP8AP2, ZNF24, FXR1, CHCHD7, TJP2, KREMEN2, FBXO5, UBE2D4, CDH13, AHSA1, RAB26, POLR3G, LOC388692, TNFAIP3, GALR1, DTL, SLCO5A1, MAN2C1, SHOX2,
DEFB131A, ARHGAP12, STOML2, PRDM14, DDX1, PRMT2, ELF2, ZNF17, PRCD, BPNT2, HS3ST3B1, THBS4, ATPAF1, UBE2I, RAB6A, SGO1, FZD2, WDR45B, SLC39A11, PAK1IP1, CD6, NEUROD2, TTYH3, CD5, SIX3,
ITGAV, WDR3, PRAMEF16, RCL1, GRPEL2, ADAMTS13, PPP1R13L, PRAMEF9, TPRKB, C6orf62, NELFA, TTF2, SH3GL3, HOXB1, NSUN5P1, EFL1, SORBS3, UAP1, AKAP9, PYDC1, ANO5, ARL6IP1, C5orf22, MTTP, GRK4,
URGCP, STRN4, NIFK, OR4D9, INSC, TRIM32, LGI2, ZNF667, ARL4D, MTRF1L, C2CD4B, RACK1, RPL15, MED20, SACK1G, TMEM86A, RYBP, ZNF225, AMZ1, AP3S1, NR2F2, ADGRL2, SLC25A31, SERF1A, EFCAB14,
PRKAG2, ZNF675, ZNF557, CBX2, TMBIM6, MEA1, CDS1, KLHDC3, PTBP1, VKORC1L1, BHLHE22, NIPA1, MAP3K6, CBX8, PPIP5K1, STYK1, CTF1, CXCR4, CDKN2C, BNC1, TTYH2, TRIR, ECSIT, NOTCH2NLA, SLC26A6,
COPS4, FMNL3, WDR53, MTX3, PPP2R1A, H1-0, PROC, CCNJ, SIX2
